Organism: Homo sapiens
Source: Harmonizome dataset GO Molecular Function Annotations 2023
Set type: molecular function
Association: gene-molecular function associations from curated gene annotations
Measurement: association by literature curation

Genes (35):
- ATP2B4 (ATPase plasma membrane Ca2+ transporting 4)
- CAMK2D (calcium/calmodulin dependent protein kinase II delta)
- CAV3 (caveolin 3)
- COMMD1 (copper metabolism domain containing 1)
- DDI2 (DDI proteasomal shuttling factor 2)
- FGF12 (fibroblast growth factor 12)
- FGF13 (fibroblast growth factor 13)
- FXYD1 (FXYD domain containing ion transport regulator 1)
- FXYD2 (FXYD domain containing ion transport regulator 2)
- FXYD3 (FXYD domain containing ion transport regulator 3)
- FXYD4 (FXYD domain containing ion transport regulator 4)
- FXYD5 (FXYD domain containing ion transport regulator 5)
- FXYD6 (FXYD domain containing ion transport regulator 6)
- FXYD6P3 (FXYD domain containing ion transport regulator 6 pseudogene 3)
- FXYD7 (FXYD domain containing ion transport regulator 7)
- GPD1L (glycerol-3-phosphate dehydrogenase 1 like)
- GPLD1 (glycosylphosphatidylinositol specific phospholipase D1)
- NEDD4 (NEDD4 E3 ubiquitin protein ligase)
- NEDD4L (NEDD4 like E3 ubiquitin protein ligase)
- NOS1 (nitric oxide synthase 1)
- PCSK9 (proprotein convertase subtilisin/kexin type 9)
- PKP2 (plakophilin 2)
- PTPN3 (protein tyrosine phosphatase non-receptor type 3)
- RANGRF (RAN guanine nucleotide release factor)
- SCN1B (sodium voltage-gated channel beta subunit 1)
- SCN2B (sodium voltage-gated channel beta subunit 2)
- SCN3B (sodium voltage-gated channel beta subunit 3)
- SCN4B (sodium voltage-gated channel beta subunit 4)
- SGK1 (serum/glucocorticoid regulated kinase 1)
- SGK2 (serum/glucocorticoid regulated kinase 2)
- SGK3 (serum/glucocorticoid regulated kinase family member 3)
- SNTA1 (syntrophin alpha 1)
- TMEM168 (transmembrane protein 168)
- TMPRSS4 (transmembrane serine protease 4)
- YWHAH (tyrosine 3-monooxygenase/tryptophan 5-monooxygenase activation protein eta)

Gene set: sodium channel regulator activity
Modulates the activity of a sodium channel. (Gene Ontology, GO_0017080)
Link: http://amigo.geneontology.org/amigo/term/GO:0017080
